Abnormal thoracic spine morphology
Homo sapiens, Human Phenotype Ontology gene annotations

An abnormality of the thoracic vertebral column.

Identifier: HP:0100711
Synonyms: Abnormality of the thoracic spine
Parent terms: is a Abnormal thorax morphology; is a Abnormality of the vertebral column
Child terms with annotated genes: Thoracic kyphosis (63); Thoracic scoliosis (55)

Genes with this phenotype in their diseases (2):
- FLI1 (Fli-1 proto-oncogene, ETS transcription factor): Peripheral primitive neuroectodermal tumor (ORPHA:370348, occasional)
- SC5D (sterol-C5-desaturase): Lathosterolosis (ORPHA:46059, frequent)

Further genes annotated to more specific terms (110):
AARS1, ACTA1, ADAMTS15, ADGRG6, AEBP1, AIFM1, ALDH3A2, ALMS1, AMER1, ANKRD11, AP1G1, BAG3, CARS1, CCN6, CDH11, COG1, COL2A1, CUL7, CYP27A1, DBR1, DES, DMD, DMRT2, DYM, ERCC2,
ERCC3, ERLIN1, EXTL3, FBXO28, FGFR3, FLNB, GBA1, GDF3, GLB1, GNPTAB, GNS, GTF2E2, GTF2H5, GUSB, HECTD4, HINT1, IARS2, ITCH, KDM6A, KDM6B, KIF22, KMT2D, KY, LBR, LHX3,
LMNA, MAN2B1, MARK2, MED12L, MGAT2, MOGS, MPLKIP, MSL2, MTRFR, MYH7, MYPN, NARS1, NEK9, NFIX, NKX3-2, NOTCH3, NPR2, PCGF2, PEX5, PHF8, PIK3C2A, PIK3R2, PLK4, PLOD1, POP1,
PRKG2, PUF60, PYCR2, RAB3GAP2, RAB5IF, RBBP8, RMP64, RMRP, RNF113A, RYR1, SCN4A, SERPINH1, SGCA, SLC13A1, SLC26A2, SMARCAL1, SOX5, SOX9, SPRTN, SRD5A3, TARS1, TBX5, TONSL, TPM2, TPM3,
TRA2B, TRAPPC2, TRPV4, TUBB3, VPS13B, VPS33A, WDR81, XYLT2, ZFX, ZMPSTE24
